# polycystic kidney disease 3

Organism: Rattus norvegicus
Source: Rat Genome Database disease ontology annotations
Evidence codes: ISO sequence orthology

A autosomal dominant polycystic kidney disease that has material basis in autosomal dominant inheritance of mutation in the GANAB gene on chromosome 11q12.3.

Genes annotated directly (3):
- Pkd1 (polycystin 1, transient receptor potential channel interacting): ISO from ClinVar PMID:17582161
- Ganab (glucosidase II alpha subunit): ISO from OMIM; ISO from ClinVar PMID:25741868
- Pkhd1 (PKHD1 ciliary IPT domain containing fibrocystin/polyductin): ISO from ClinVar PMID:1189128; ISO from ClinVar PMID:11898128

Identifier: DOID:0110860
Synonyms: adult polycystic kidney disease, type 3; adult polycystic kidney disease, type III; APKD3; PKD3; polycystic kidney disease 3 with or without polycystic liver disease
Parent terms: is a autosomal dominant polycystic kidney disease
